idiopathic scoliosis
Rattus norvegicus, Alliance of Genome Resources disease annotations

A scoliosis with no known cause.

Identifier: DOID:0060250
Parent terms: is a scoliosis
Evidence codes: IEA electronic annotation

Associated genes (17):
- Ptpn11 (protein tyrosine phosphatase, non-receptor type 11): implicated via orthology, IEA based on Ptpn11 (Mmu)
- Katnb1 (katanin regulatory subunit B1): implicated via orthology, IEA based on katnb1 (Dre)
- Dpy19l2 (dpy-19 like 2): implicated via orthology, IEA based on dpy19l1l (Dre)
- Dpy19l1 (dpy-19 like C-mannosyltransferase 1): implicated via orthology, IEA based on dpy19l1l (Dre)
- Kif6 (kinesin family member 6): implicated via orthology, IEA based on kif6 (Dre)
- Ptk7 (protein tyrosine kinase 7): implicated via orthology, IEA based on ptk7a (Dre)
- Adgrg6 (adhesion G protein-coupled receptor G6): implicated via orthology, IEA based on Adgrg6 (Mmu)
- Kif7 (kinesin family member 7): implicated via orthology, IEA based on kif7 (Dre)
- Slc6a9 (solute carrier family 6 member 9): implicated via orthology, IEA based on SLC6A9 (Hsa), slc6a9 (Dre)
- Ppp2r3b (protein phosphatase 2, regulatory subunit B'', beta): implicated via orthology, IEA based on ppp2r3b (Dre)
- Mbtps1 (membrane-bound transcription factor peptidase, site 1): implicated via orthology, IEA based on Mbtps1 (Mmu)
- Runx3 (RUNX family transcription factor 3): implicated via orthology, IEA based on Runx3 (Mmu)
- Slc39a8 (solute carrier family 39 member 8): implicated via orthology, IEA based on slc39a8 (Dre)
- Sspo (SCO-spondin): implicated via orthology, IEA based on sspo (Dre)
- Dnaaf1 (dynein, axonemal, assembly factor 1): implicated via orthology, IEA based on dnaaf1 (Dre)
- Prmt5 (protein arginine methyltransferase 5): implicated via orthology, IEA based on Prmt5 (Mmu)
- Zmynd10 (zinc finger, MYND-type containing 10): implicated via orthology, IEA based on zmynd10 (Dre)
